miR-493-3p
Homo sapiens, TargetScan Human 7.2

Method: predicted from conserved seed matches in 3' UTRs; 8mer sites are usually the strongest, then 7mer-m8 and 7mer-A1

Predicted targets whose best site is 7mer-a1 (42):
AAK1 ANKRD17 AP5M1 B3GAT2 C1orf185 CCNG2 CNP DNLZ EEF1A1 ELP5 ENOSF1 ENSG00000259171 EPS8 FTSJ3 GINS2 GPC6 HECTD4 HNRNPL HNRNPU HSD3B7 IFT46 INO80 JAKMIP2 KPNA1 LINC02453
MAP2K7 P2RX6 PDE4D POLR2J2 PPP2R1B PSMG4 PURB SIM2 STEAP3 TBC1D20 TUBB6 UBE2G1 UHMK1 VPS35 XPR1 ZFP69B ZNF618

Predicted targets whose best site is 7mer-m8 (57):
APEX1 CAMK1D CDX2 CENPS-CORT CFAP263 CFL1 CLCN6 COL9A2 DLG3 EBPL EFNA5 EIF4A1 ERG28 FAM174B FCRLB FRMPD4 FUBP1 GNG2 HAUS5 HIP1 HTR2A IL16 IQGAP1 KCNK10 KDM2A
KIF3B LPXN LTB MACROH2A1 MARCHF6 MB NIF3L1 NMNAT3 NR2F1 PEX19 PHB1 POLR3D POLR3E PRR14L QKI RAB30 RAF1 RND2 RNF207 RNF5 RTBDN SEMA4F SLC29A2 ST13 SV2C
SYNCRIP TCEANC2 TMEM120B TMEM35A TPRG1 TRIM13 ZNF652

Predicted targets whose best site is 8mer (71):
- AC137932.3
- AC174470.1
- ACAA2 (acetyl-CoA acyltransferase 2)
- ANKRD29 (ankyrin repeat domain 29)
- ARF3 (ARF GTPase 3)
- ARK2N (arkadia (RNF111) N-terminal like PKA signaling regulator 2N)
- C1RL (complement C1r subcomponent like)
- CCDC171 (coiled-coil domain containing 171)
- CCR7 (C-C motif chemokine receptor 7)
- CDC27 (cell division cycle 27)
- CIAO1 (cytosolic iron-sulfur assembly component 1)
- CIC (capicua transcriptional repressor)
- COL5A1 (collagen type V alpha 1 chain)
- CPLX1 (complexin 1)
- CRACD (capping protein inhibiting regulator of actin dynamics)
- CSF2RB (colony stimulating factor 2 receptor subunit beta)
- CXorf38 (chromosome X open reading frame 38)
- DMRT2 (doublesex and mab-3 related transcription factor 2)
- DPY30 (dpy-30 histone methyltransferase complex regulatory subunit)
- DYNLRB1 (dynein light chain roadblock-type 1)
- E2F1 (E2F transcription factor 1)
- EARS2 (glutamyl-tRNA synthetase 2, mitochondrial)
- EEIG2 (EEIG family member 2)
- FAM219B (family with sequence similarity 219 member B)
- FMR1 (fragile X messenger ribonucleoprotein 1)
- FOXP2 (forkhead box P2)
- FRA10AC1 (FRA10A associated CGG repeat 1)
- GABBR2 (gamma-aminobutyric acid type B receptor subunit 2)
- GATAD2B (GATA zinc finger domain containing 2B)
- IRAG1 (inositol 1,4,5-triphosphate receptor associated 1)
- ITPRIPL1 (ITPRIP like 1)
- KCNJ9 (potassium inwardly rectifying channel subfamily J member 9)
- KCNMB1 (potassium calcium-activated channel subfamily M regulatory beta subunit 1)
- KDELR1 (KDEL endoplasmic reticulum protein retention receptor 1)
- KICS2 (KICSTOR subunit 2)
- KLHL18 (kelch like family member 18)
- LIAS (lipoic acid synthetase)
- LSM11 (LSM11, U7 small nuclear RNA associated)
- MAP1LC3B (microtubule associated protein 1 light chain 3 beta)
- MDGA2 (MAM domain containing glycosylphosphatidylinositol anchor 2)
- N4BP1 (NEDD4 binding protein 1)
- NCKAP1L (NCK associated protein 1 like)
- NFASC (neurofascin)
- PEA15 (proliferation and apoptosis adaptor protein 15)
- PHLPP2 (PH domain and leucine rich repeat protein phosphatase 2)
- PITPNA (phosphatidylinositol transfer protein alpha)
- PLAGL2 (PLAG1 like zinc finger 2)
- POFUT4 (protein O-fucosyltransferase 4)
- POLDIP2 (DNA polymerase delta interacting protein 2)
- PSMF1 (proteasome inhibitor subunit 1)
- RAB22A (RAB22A, member RAS oncogene family)
- RNF4 (ring finger protein 4)
- RORB (RAR related orphan receptor B)
- RSPRY1 (ring finger and SPRY domain containing 1)
- SHH (sonic hedgehog signaling molecule)
- SLC4A8 (solute carrier family 4 member 8)
- SMTNL2 (smoothelin like 2)
- SNORC (secondary ossification center associated regulator of chondrocyte maturation)
- SOSTDC1 (sclerostin domain containing 1)
- SRSF11 (serine and arginine rich splicing factor 11)
- STEAP4 (STEAP4 metalloreductase)
- STK4 (serine/threonine kinase 4)
- STRN (striatin)
- TANGO2 (transport and golgi organization 2 homolog)
- TET3 (tet methylcytosine dioxygenase 3)
- THBS1 (thrombospondin 1)
- UPF2 (UPF2 regulator of nonsense mediated mRNA decay)
- WDFY4 (WDFY family member 4)
- YTHDF2 (YTH N6-methyladenosine RNA binding protein F2)
- ZNF292 (zinc finger protein 292)
- ZNF827 (zinc finger protein 827)
